GO term: JUN kinase kinase kinase activity
Species: Sus scrofa
Database: Gene Ontology annotations
Description: Catalysis of the reaction: JNKK + ATP = JNKK phosphate + ADP. This reaction is the phosphorylation and activation of JUN kinase kinases (JNKKs).
Identifier: GO:0004706
Synonyms: JNKKK
Parent terms: is a MAP kinase kinase kinase activity
Aspect: molecular function
Evidence codes: IBA biological aspect of ancestor; IEA electronic annotation

Genes annotated directly (4):
- LRRK2 (leucine rich repeat kinase 2): enables, IBA; IEA
- MAP3K11 (mitogen-activated protein kinase kinase kinase 11): enables, IBA; IEA
- MAP3K20 (mitogen-activated protein kinase kinase kinase 20): enables, IEA
- MAP3K5 (mitogen-activated protein kinase kinase kinase 5): enables, IEA

Genes annotated directly: enables, IBA (5):
- MAP3K10 (mitogen-activated protein kinase kinase kinase 10)
- MAP3K21 (mitogen-activated protein kinase kinase kinase 21)
- MAP3K9 (mitogen-activated protein kinase kinase kinase 9)
- RIPK1 (receptor interacting serine/threonine kinase 1)
- RIPK2 (receptor interacting serine/threonine kinase 2)
